Organism: Homo sapiens
Source: Enrichr library DisGeNET
Set type: genes associated with a disease
Resource: https://www.disgenet.org

Genes (15):
AFP, CLIC1, EPCAM, FN1, FOXA2, MIR126, MIR148A, MIR21, MIR221, MIR449A, PSMD10, PVR, TYMP, VEGFA, VIM

Gene set: Tumor thrombus
